Organism: Caenorhabditis elegans
Source: GTRD 18.06 (part 3 of 3)
Method: at least one ChIP-seq meta-cluster of the factor in the promoter, -1000 to +100 bp from the transcription start site

Bound genes, continued:
pfut-1, pges-2, pghm-1, pgk-1, pgm-1, pgm-2, pgm-3, pgp-1, pgp-10, pgp-11, pgp-12, pgp-2, pgp-3, pgp-6, pgp-8, pgp-9, pgph-2, pgph-3, pha-2, pha-4, phaf-1, phb-1, phb-2, phdh-1, phf-14,
phf-34, phip-1, phka-1, phm-2, pho-1, pho-13, pho-14, pho-9, picd-1, pifk-1B, pig-1, piga-1, pigb-1, pigl-1, pigm-1, piit-1, piki-1, pin-2, pinn-1, pir-1, pir-2, pitp-1, pitr-1, pix-1, pkc-1,
pkc-2, pkc-3, pkd-2, pkg-2, pkhm-2, plc-2, pld-1, plp-1, plp-2, plpp-1.1, plpp-1.2, plpp-1.3, plrg-1, pmk-2, pmk-3, pmlr-1, pmp-1, pmp-4, pmp-5, pms-2, pmt-1, pmt-2, pnc-1, pnk-1, pnp-1,
pnpt-1, pod-2, pola-1, pole-1, pole-4, polh-1, popl-1, ppat-1, ppcd-1, ppfr-1, pph-4.1, ppk-3, ppm-1.A, ppm-1.G, ppm-1.H, ppm-2, pptr-1, pptr-2, ppw-1, pqbp-1.1, pqbp-1.2, pqm-1, pqn-16, pqn-20, pqn-21,
pqn-27, pqn-41, pqn-42, pqn-52, pqn-53, pqn-54, pqn-59, pqn-70, pqn-71, pqn-80, pqn-87, pqn-92, praf-3, prcc-1, prel-3, pri-2, prk-1, prk-2, prmt-1, prmt-6, pro-1, prom-1, prp-18, prp-19, prp-31,
prp-40, prp-8, prpf-4, prps-1, prx-1, prx-10, prx-11, prx-12, prx-13, prx-19, prx-5, prx-6, pry-1, psa-3, psf-1, psf-2, psme-4, ptc-1, ptp-4A2, ptpn-22, ptr-2, ptr-21, ptrn-1, pud-3, puf-9,
pxmp-4, pxn-2, pyc-1, pycr-1, pygl-1, pygo-1, pyk-2, pyp-1, pyr-1, R01B10.2, R01B10.7, R01E6.19, R01H5.2, R01H5.t1, R02D3.8, R02D5.14, R02D5.21, R02D5.22, R02D5.23, R02D5.3, R02E12.9, R02F2.1, R03E1.t1, R03E1.t2, R03E9.10,
R03E9.7, R03E9.8, R03G5.6, R03G8.3, R03G8.4, R03H10.1, R03H10.7, R04A9.t1, R04B5.5, R04D3.13, R04D3.t2, R04D3.t3, R04E5.17, R04E5.9, R04E5.t3, R04E5.t6, R04F11.2, R04F11.5, R05D7.2, R05D7.9, R05F9.14, R05G6.10, R05G6.5, R05H10.1, R05H11.4,
R05H5.3, R06C1.10, R06C1.4, R06C1.8, R07A4.5, R07B1.18, R07B1.5, R07B7.20, R07C12.1, R07C12.2, R07C12.3, R07E3.1, R07E3.4, R07E4.3, R07E4.5, R07E5.16, R07E5.17, R07E5.7, R07G3.12, R07G3.16, R07H5.14, R08C7.12, R08D7.4, R08D7.8, R08E5.1,
R08F11.1, R08F11.4, R08H2.8, R09A1.3, R09E12.9, R09F10.1, R09F10.16, R09H10.3, R09H10.5, R102.4, R106.6, R106.8, R107.5, R10D12.13, R10D12.6, R10D12.7, R10E11.10, R10E11.5, R10E11.9, R10E4.1, R10E8.1, R10E8.4, R10E8.6, R10E8.7, R10E8.8,
R10E9.3, R10H10.3, R11.t1, R11.t2, R11.t3, R11B5.3, R11B5.t2, R11E3.1, R11E3.2, R11H6.2, R11H6.5, R12B2.12, R12B2.6, R12C12.13, R12C12.6, R12C12.7, R12E2.11, R12E2.13, R12E2.17, R12E2.18, R12G8.3, R12G8.4, R13.6, R13A1.13, R13A1.14,
R13A5.16, R13A5.7, R13D7.5, R13G10.5, R13H4.11, R13H4.13, R13H4.5, R13H4.6, R13H8.4, R144.16, R148.3, R151.11, R151.12, R160.11, R166.2, R173.10, R173.9, R186.3, R186.8, R186.9, R193.2, R52.11, R53.10, R53.11, R53.4,
R53.9, R74.11, rab-1, rab-10, rab-11.1, rab-18, rab-3, rab-39, rab-5, rab-7, rab-8, rabn-5, rabr-1, rack-1, rad-23, rad-51, rad-54.L, rad-54.L2, rae-1, ragc-1, ral-1, ran-1, ran-2, ran-4, ran-5,
rars-1, ras-1, ras-2, rbbp-5, rbc-2, rbd-1, rbf-1, rbg-1, rbg-2, rbg-3, rbm-12, rbm-25, rbm-26, rbm-3.1, rbm-3.2, rbm-39, rbm-5, rbm-7, rbmx-2, rbpl-1, rbr-2, rbx-1, rcat-1, rcd-1, rcs-1,
rde-2, rde-3, rde-4, rde-8, reps-1, rer-1, rfc-2, rfc-4, rfip-1, rfip-2, rfl-1, rfp-1, rft-1, rft-2, rga-1, rga-4, rga-8, rgba-1, rgs-1, rgs-5, rgs-6, rgs-7, rheb-1, rhgf-3, rhr-1,
rhy-1, rib-1, rib-2, ric-19, ric-3, rict-1, ril-1, ril-2, rin-1, riok-1, rips-1, rmd-2, rme-1, rme-4, rme-8, rmh-2, rml-1, rml-5, rncs-1, rnf-1, rnf-121, rnf-145, rnt-1, rocf-1, rol-3,
rom-1, rom-4, rom-5, romo-1, rop-1, rotr-1, rpa-1, rpa-2, rpac-19, rpb-11, rpb-12, rpb-3, rpb-4, rpb-7, rpb-8, rpl-10a, rpl-10L, rpl-11.2, rpl-12, rpl-13, rpl-14, rpl-15, rpl-17, rpl-18, rpl-18A,
rpl-19, rpl-21, rpl-22, rpl-23, rpl-23A.2, rpl-24, rpl-26, rpl-27A, rpl-28, rpl-29, rpl-3, rpl-30, rpl-31, rpl-32, rpl-34, rpl-35, rpl-35A, rpl-36, rpl-36A, rpl-37.1, rpl-37A, rpl-38, rpl-39, rpl-4, rpl-41.2,
rpl-5, rpl-6, rpl-7, rpl-7A, rpl-9, rplp-0, rplp-2.1, rpn-11, rpn-12, rpn-13, rpn-2, rpn-3, rpn-5, rpn-6.1, rpn-9, rpoa-2, rpr-1, rps-10, rps-11, rps-12, rps-13, rps-14, rps-15, rps-15A, rps-17,
rps-18, rps-19, rps-2, rps-20, rps-21, rps-23, rps-24, rps-26, rps-27, rps-27A, rps-28, rps-29, rps-3, rps-3A, rps-4, rps-5, rps-6, rps-7, rps-8, rps-9, rpsa-1, rpt-1, rpt-4, rsa-2, rsd-3,
rsf-1, rskd-1, rsl-24D1, rsp-1, rsp-2, rsp-3, rsp-5, rsp-6, rsp-7, rsp-8, rsr-1, rsu-1, rte-1, rte-4, rte-5, rtfo-1, rtw-6, rund-1, ruvb-2, sac-2, sacm-1L, saeg-1, saeg-2, sago-2, sam-4,
sams-1, san-1, sap-140, saps-1, sar-1, sas-4, sas-5, sas-6, sax-1, sax-2, sax-7, sbp-1, sbt-1, scav-1, scav-3, scav-4, scav-5, scav-6, scc-1, scc-2, scc-3, scd-1, scl-2, scl-23, sco-1,
scpl-3, scpr-1, scyl-1, sdc-1, sdc-2, sdha-1, sdhd-1, sdpn-1, sds-22, sdz-1, sdz-11, sdz-35, sdz-6, sec-15, sec-16A.1, sec-16A.2, sec-22, sec-24.1, sec-3, sec-31, sec-5, sec-61.A, sec-61.B, sec-61.G, sec-62,
seip-1, sek-3, sek-4, sel-10, sel-12, sel-9, selt-1.1, sem-5, semo-1, serp-1.1, serp-1.2, set-16, set-2, set-21, set-26, set-4, sft-4, sftb-1, sftb-6, sftd-3, sfxn-1.2, sfxn-1.5, sfxn-5, sgca-1, sgk-1,
sgn-1, sgt-1, shc-1, shpk-1, sid-1, sid-2, sid-3, simr-1, sip-1, sir-2.1, sir-2.2, ska-1, ska-3, skpt-1, skr-1, skr-11, skr-19, skr-3, skr-5, slc-17.5, slc-17.6, slc-25A18.1, slc-25A37, slc-25A51, slc-36.2,
slc-36.4, slcf-1, slcr-46.1, sld-2, slfl-3, sli-1, slmp-1, slrp-1, sls-2.1, sls-2.13, sls-2.16, sls-2.17, sls-2.18, sls-2.19, sls-2.2, sls-2.4, sls-2.5, sls-2.6, sls-2.7, sls-2.8, sls-2.9, sly-1, sma-1, sma-10, sma-2,
sma-3, sma-5, sma-6, sma-9, smc-3, smc-4, smc-5, smc-6, smcl-1, smcr-8, smd-1, smg-1, smg-5, smg-8, smgl-1, smgl-2, smr-1, sms-2, smu-1, smu-2, smy-4, sna-2, sna-3, snap-1, snb-1,
snf-1, snf-10, snfc-5, snpc-1.1, snpc-3.4, snpc-4, snr-1, snr-2, snr-3, snr-4, snr-6, snrp-3, snrp-40.1, snt-2, snt-4, snu-13, snu-23, snx-1, snx-13, snx-3, snx-6, soc-1, soc-2, soc-3, somi-1,
sop-2, sop-3, sor-3, spas-1, spat-1, spat-2, spat-3, spc-1, spcs-2, spd-1, spd-2, spd-5, spdl-1, spds-1, spe-39, spe-46, spe-48, spg-7, spgt-1, sph-1, spig-12, spig-17, spig-18, spin-4, spk-1,
spl-1, spl-2, spn-4, spp-1, spp-14, spp-16, spp-18, spp-2, spp-25, spp-3, spp-31, spp-4, spp-5, spp-6, spp-8, spr-1, spr-2, spr-3, sptf-2, sptl-1, sptl-2, sqd-1, sqrd-1, sqst-2, sqst-3,
sqst-5, sqv-3, sqv-5, sqv-6, srd-44, srd-65, srdf-2.2, srdf-3, srdh-1, sre-23, sre-48, srg-19, srg-20, srgp-1, srh-16, srh-166, srh-191, srh-2, srh-237, srh-267, srh-269, srh-35, srh-76, srh-89, sri-38,
sri-39, sri-5, sri-7, srj-29, srj-49, srlf-1, srlf-34, srlf-36, srlf-7, srp-6, srp-7, srp-8, srpa-68, srpr-1.2, srpr-2.1, srpr-2.2, srr-10, srr-2, srr-3, srr-4, srr-6, srr-8, srr-9, sru-40, srv-1,
srv-7, srw-7, srw-70, srw-75, srw-86, srx-125, srx-21, srx-89, srz-56, srz-62, ssb-1, ssup-72, sta-1, sta-2, stam-1, stau-1, stc-1, stdh-1, sti-1, stip-1, stl-1, str-117, str-176, str-31, str-39,
str-7, strm-1, suca-1, sucl-1, suco-1, suds-3, suf-1, sulp-8, suox-1, sup-24, sup-26, sup-35, sup-36, sup-37, sup-39, sup-5, sup-6, sup-7, supr-1, sur-2, sur-7, sut-2, svh-5, swp-1, swsn-3,
swsn-6, swsn-7, swt-4, syd-2, syf-2, sym-2, sym-3, sym-4, sys-1, syx-2, syx-5, szy-20, T01B4.7, T01B4.t1, T01B6.10, T01B7.5, T01C1.9, T01C1.t1, T01C3.11, T01C3.13, T01C3.2, T01C8.2, T01C8.9, T01D3.6, T01G1.t2,
T01H3.5, T01H3.7, T01H3.8, T01H8.6, T01H8.7, T02B11.8, T02C12.6, T02D1.8, T02E1.2, T02E1.9, T02G6.12, T02G6.t1, T03A1.5, T03E6.13, T03E6.t1, T03F1.6, T03F6.3, T03F7.14, T03F7.7, T03F7.8, T04A8.17, T04A8.8, T04B8.5, T04C12.11, T04C12.16,
T04C12.18, T04C12.19, T04C12.24, T04C12.31, T04C12.8, T04C9.10, T04D3.10, T04D3.t1, T04D3.t3, T04F3.11, T04F3.6, T04F8.2, T04F8.7, T05A12.7, T05A6.11, T05A6.13, T05A6.14, T05A6.16, T05A6.18, T05A6.19, T05A8.9, T05B11.10, T05B11.5, T05C3.6, T05E7.1,
T05F1.11, T05H4.16, T06C12.12, T06C12.16, T06D8.11, T06D8.12, T06D8.17, T06D8.9, T06E4.16, T06E4.17, T06E6.15, T06E8.3, T06E8.4, T06E8.6, T06H11.17, T06H11.18, T06H11.t2, T07A9.12, T07A9.15, T07D1.11, T07D3.12, T07D3.2, T07D3.4, T07D3.5, T07D3.9,
T07D4.7, T07E3.3, T07E3.4, T07F10.3, T07F10.9, T07F12.1, T07F8.4, T07H6.t1, T07H6.t2, T08A9.15, T08A9.t1, T08B1.1, T08B2.13, T08B2.t1, T08B6.64, T08E11.1, T08E11.8, T08G11.9, T08G5.1, T08G5.11, T08G5.18, T08G5.3, T09A12.6, T09A5.15, T09A5.17,
T09A5.20, T09B4.21, T09B4.4, T09B4.5, T09B4.t1, T09B4.t2, T09B9.4, T09E11.11, T09F3.2, T09F3.4, T09F3.6, T10B10.13, T10B10.14, T10B10.t1, T10B10.t2, T10B11.6, T10B5.13, T10B5.3, T10B5.4, T10B5.7, T10B9.11, T10B9.12, T10C6.6, T10D4.6, T10E10.11,
T10E9.2, T10E9.8, T10G3.3, T11F9.24, T11F9.25, T11G6.2, T11G6.4, T12A7.2, T12B5.9, T12D8.5, T12G3.2, T12G3.9, T13A10.1, T13C5.3, T13C5.6, T13F2.2, T13F2.6, T13H2.7, T13H5.1, T14B1.1, T14B4.13, T14B4.14, T14B4.15, T14B4.3, T14F9.13,
T14F9.16, T14F9.19, T14F9.2, T14F9.20, T14F9.t1, T14G11.1, T14G8.3, T15B12.t1, T15B7.10, T16G1.18, T16G1.5, T16G1.6, T16G1.7, T16G1.9, T16G12.1, T18D3.1, T18D3.14, T18D3.6, T18D3.9, T18D3.t1, T18H9.9, T19A5.12, T19A5.13, T19A6.1, T19B4.5,
T19B4.8, T19B4.9, T19C3.11, T19C3.4, T19C4.11, T19C4.12, T19C4.16, T19C4.t1, T19C9.8, T19D12.1, T19D12.10, T19D12.2, T19D12.3, T19D12.4, T19D2.10, T19D2.11, T19D2.5, T19D7.11, T19D7.6, T19E7.22, T19E7.25, T19E7.26, T19E7.29, T19E7.6, T19F4.8,
T19H12.2, T19H5.4, T19H5.6, T20B12.3, T20B3.1, T20D4.13, T20F10.2, T20F7.1, T20F7.3, T21B4.18, T21B4.20, T21B4.t1, T21B6.6, T21C12.9, T21D12.7, T21E3.2, T21G5.10, T21H3.1, T21H8.8, T22A3.11, T22A3.t1, T22B7.12, T22B7.14, T22B7.16, T22B7.17,
T22B7.7, T22B7.9, T22C1.11, T22C1.12, T22C1.17, T23B12.6, T23E1.7, T23F1.8, T23F1.9, T23F1.t1, T23F1.t2, T23F11.10, T23F11.7, T23F2.3, T23F6.3, T23G11.11, T23G11.12, T23G11.7, T23H2.3, T23H4.t1, T24A11.10, T24A11.11, T24A11.5, T24A11.6, T24A11.7,
T24A11.8, T24A6.20, T24B8.12, T24B8.22, T24B8.7, T24C12.3, T24C2.5, T24D3.2, T24D5.4, T24D8.11, T24D8.16, T24E12.13, T24G10.2, T24H10.1, T24H10.11, T24H7.6, T25B2.2, T25B6.10, T25B6.t2, T25C12.10, T25C12.6, T25C12.9, T25D10.1, T25E4.3, T25E4.t1,
T25G12.1, T26A5.10, T26A8.4, T26A8.6, T26C11.t1, T26C12.1, T26C5.2, T26E3.4, T26F2.2, T26G10.1, T26H2.15, T26H5.10, T26H5.11, T26H5.14, T26H5.4, T26H5.8, T26H5.9, T27A10.9, T27A3.12, T27A3.8, T27A3.9, T27A8.8, T27D1.4, T27D12.10, T27D12.8,
T27E4.13, T27E9.2, T27F7.11, T27F7.8, T28B11.1, T28B11.14, T28B11.17, T28B11.18, T28B11.21, T28B11.22, T28B11.3, T28B11.5, T28B11.6, T28B4.14, T28B4.t1, T28B8.1, T28C12.10, T28C12.t1, T28C6.7, T28C6.8, T28D6.10, T28D6.11, T28D6.13, T28D6.15, T28D6.t1,
T28D6.t2, T28D9.1, T28D9.11, T28D9.13, T28F2.1, T28F2.2, T28F2.t1, T28F4.1, T28F4.4, T28H10.2, taap-1, taf-11.1, taf-11.3, taf-12, taf-3, taf-4, taf-5, taf-7.2, tag-120, tag-123, tag-124, tag-131, tag-234, tag-243, tag-244,
tag-266, tag-267, tag-280, tag-281, tag-294, tag-322, tag-325, tag-340, tag-342, tag-343, tag-65, tag-72, tag-77, tald-1, tank-1, tap-1, tars-1, tasp-1, tat-1, tat-4, tax-6, tba-2, tba-4, tba-5, tba-7,
tbb-1, tbc-1, tbc-11, tbc-14, tbcd-1, tbck-1, tbg-1, tbx-2, tcab-1, tctn-1, tdo-2, teg-1, tent-5, tes-1, tex-2, thk-1, thn-1, thoc-3, thoc-5, thoc-7, thum-1, tiar-1, tiar-2, tif-1A, tim-1,
timm-17B.1, timm-23, tin-13, tin-9.1, tin-9.2, tipn-1, tir-1, tkt-1, tlp-1, tmbi-4, tmed-1, tmed-10, tmem-107, tmem-131, tmem-184, toe-2, tom-1, tomm-20, top-2, tos-1, tost-1, tpa-1, tpp-2, tps-1, tps-2,
tra-1, trak-1, trap-1, trap-2, trap-3, trap-4, tre-1, tre-3, trhr-1, trm-1, trm-2A, trpa-1, trpl-1, trpl-2, trpl-5, trpp-12, trpp-9, trr-1, trx-3, trxr-1, try-10, try-3, try-5, tsn-1, tsp-1,
tsp-13, tsp-2, tsp-21, tsp-9, tspo-1, tsr-2, ttb-1, ttc-36, ttc-4, ttc-7, ttll-15, ttll-5, ttm-1, ttm-5, ttr-18, ttr-2, ttr-23, ttr-3, ttr-37, ttr-41, ttr-44, ttr-45, ttr-46, ttr-47, ttr-48,
ttr-49, ttr-59, tts-1, ttx-7, tub-2, tufm-1, tufm-2, twf-2, twk-10, twk-23, twk-25, twk-26, twk-33, twk-46, twk-5, txbp-3, txdc-12.1, txdc-9, txt-4, txt-5, tyr-1, tyr-3, uba-2, ubc-12, ubc-23,
ubc-25, ubc-3, ubc-6, ubc-7, ubc-9, ubh-4, ubq-2, ubql-1, ubr-4, ubr-5, ubxn-1, ubxn-2, ubxn-3, ubxn-6, ucr-1, ucr-2.1, ucr-2.2, uev-1, ufbp-1, ufd-1, ufd-2, ufd-3, uggt-1, uggt-2, ugt-1,
ugt-11, ugt-12, ugt-13, ugt-16, ugt-17, ugt-18, ugt-19, ugt-20, ugt-22, ugt-23, ugt-26, ugt-28, ugt-30, ugt-31, ugt-32, ugt-33, ugt-39, ugt-4, ugt-40, ugt-44, ugt-46, ugt-48, ugt-49, ugt-5, ugt-50,
ugt-53, ugt-54, ugt-58, ugt-61, ugt-62, ugt-64, ugt-7, ugt-9, ugtp-1, uig-1, umps-1, unc-108, unc-11, unc-112, unc-115, unc-130, unc-14, unc-16, unc-18, unc-23, unc-33, unc-37, unc-40, unc-43, unc-45,
unc-50, unc-52, unc-60, unc-62, unc-69, unc-70, unc-76, unc-78, unc-80, unc-85, unc-94, uncp-18, unk-1, uri-1, urm-1, use-1, usp-14, usp-3, usp-39, usp-4, usp-48, usp-5, usp28, uvs-1, vab-10,
vab-19, vab-8, valv-1, vars-1, vbh-1, vdac-1, vem-1, VF13D12L.3, VF15C11L.1, VF15C11L.2, vgln-1, vha-1, vha-10, vha-12, vha-13, vha-14, vha-15, vha-16, vha-17, vha-19, vha-3, vha-4, vha-6, vha-8, vha-9,
vhp-1, vig-1, viro-2, vnut-1, vpat-1, vpr-1, vps-13A, vps-13D, vps-2, vps-20, vps-24, vps-25, vps-26, vps-28, vps-32.1, vps-33.1, vps-35, vps-36, vps-37, vps-4, vps-45, vps-51, vps-60, vps-72, vrp-1,
vtip-1, VW02B12L.2, VW02B12L.t1, vwa-8, VZK822L.2, W01A8.8, W01C8.13, W01C8.5, W01C9.6, W01D2.3, W01D2.7, W01D2.8, W01D2.9, W01F3.2, W01G7.4, W01H2.11, W01H2.7, W02A2.9, W02B12.1, W02B3.3, W02C12.4, W02D7.8, W02D9.2, W02F12.4, W02G9.7,
W02G9.9, W02G9.t1, W02G9.t2, W02H3.1, W02H3.t1, W02H5.11, W02H5.17, W02H5.2, W03A5.8, W03C9.11, W03C9.5, W03C9.9, W03C9.t1, W03D8.2, W03D8.8, W03F8.4, W03F9.1, W03F9.4, W03G1.2, W03G11.t1, W03H9.2, W04A4.7, W04A8.6, W04B5.3, W04B5.5,
W04C9.2, W04C9.4, W04C9.6, W04D12.2, W04D2.13, W04D2.14, W04D2.4, W04D2.7, W04G3.11, W04G3.15, W05B2.8, W05B5.1, W05E10.21, W06A7.6, W06B11.7, W06B4.1, W06D4.3, W06F12.5, W06F12.8, W06G6.16, W06H8.15, W06H8.2, W06H8.4, W06H8.5, W07A12.8,
W07B8.4, W07E11.1, W07E11.7, W07E6.5, W07G1.25, W07G4.10, W07G4.11, W07G4.5, W07G4.t1, W08E12.7, W08E3.4, W08G11.6, W09B6.4, W09C5.15, W09D10.5, W09D6.5, W09D6.t1, W09D6.t2, W09G10.t1, W09G10.t2, W09G10.t3, W09G12.7, W10C8.12, W10C8.13, W10C8.16,
W10C8.9, W10G11.19, W10G11.t1, W10G11.t2, wac-1.1, wapl-1, WBGene00007069, WBGene00014038, WBGene00016041, WBGene00016042, WBGene00016275, WBGene00019359, WBGene00021803, WBGene00195249, wbp-4, wdfy-2, wdr-23, wdr-46, wdr-62, wee-1.3, wht-1, wht-2, wht-3, wht-7, wip-1,
wrk-1, wrm-1, wrt-10, wrt-3, wshc-2, wts-1, wve-1, wwp-1, xbp-1, xbx-6, xbx-9, xnd-1, xpo-1, xpo-7, xrep-4, Y102A11A.1, Y102A11A.3, Y102A11A.9, Y104H12A.t1, Y105C5A.10, Y105C5A.1268, Y105C5A.1272, Y105C5A.1278, Y105C5A.13, Y105C5A.15,
Y105C5A.24, Y105C5A.30, Y105C5B.1415, Y105C5B.1419, Y105C5B.15, Y105C5B.19, Y105C5B.5, Y105C5B.9, Y105C5B.t1, Y105C5B.t4, Y105E8A.49, Y105E8B.15, Y105E8B.7, Y106G6D.5, Y106G6D.8, Y106G6E.7, Y106G6G.2, Y106G6H.1, Y106G6H.16, Y110A7A.21, Y111B2A.12, Y111B2A.25, Y111B2A.32, Y111B2A.33, Y111B2A.34,
Y113G7A.13, Y113G7B.12, Y113G7B.14, Y113G7B.26, Y116A8C.9, Y116F11B.6, Y119C1A.1, Y119C1B.10, Y119C1B.13, Y119D3B.12, Y119D3B.21, Y119D3B.23, Y14H12A.1, Y14H12A.2, Y14H12A.4, Y15E3A.13, Y15E3A.8, Y16B4A.2, Y17D7B.10, Y17D7B.13, Y17D7B.2, Y17D7B.3, Y17D7B.7, Y17D7C.2, Y17D7C.3,
Y17G7B.17, Y17G7B.25, Y17G7B.8, Y17G9B.5, Y18D10A.22, Y18D10A.3, Y18D10A.4, Y18H1A.11, Y20C6A.1, Y22D7AL.10, Y22D7AL.6, Y22D7AL.t3, Y22F5A.9, Y23H5B.10, Y23H5B.13, Y23H5B.7, Y24D9A.10, Y24D9A.11, Y24D9A.6, Y24D9A.9, Y24F12A.1, Y25C1A.8, Y25C1A.t1, Y25C1A.t2, Y26D4A.21,
Y26D4A.3, Y26G10.t2, Y26G10.t3, Y2H9A.4, Y32B12C.1, Y32F6A.4, Y32F6A.7, Y32F6B.1, Y32F6B.7, Y34B4A.13, Y34B4A.15, Y34B4A.7, Y34D9A.3, Y34D9A.8, Y36E3A.2, Y37A1B.332, Y37A1B.333, Y37A1B.334, Y37A1B.336, Y37A1B.337, Y37A1B.t1, Y37B11A.3, Y37D8A.4, Y37E11AM.2, Y37E11B.10,
Y37E11C.3, Y37E3.20, Y37E3.21, Y37E3.22, Y37E3.27, Y37E3.29, Y37F4.11, Y37F4.7, Y37H2B.1, Y37H9A.5, Y38A10A.10, Y38A10A.8, Y38C1AA.1, Y38C1AA.15, Y38C1AA.6, Y38E10A.22, Y38E10A.24, Y38E10A.t1, Y38F2AL.10, Y38F2AL.12, Y38F2AL.8, Y38F2AR.12, Y38F2AR.14, Y38F2AR.16, Y38H6C.24,
Y38H6C.8, Y38H6C.9, Y39A1A.21, Y39A1A.22, Y39A1A.28, Y39A1A.29, Y39A1A.t1, Y39B6A.1, Y39B6A.37, Y39B6A.41, Y39B6A.43, Y39B6A.5, Y39B6A.70, Y39B6A.71, Y39B6A.t7, Y39B6A.t8, Y39B6A.t9, Y39D8B.5, Y39E4B.6, Y39G10AL.t1, Y39G10AR.11, Y39G10AR.16, Y39G10AR.24, Y39G8B.1, Y39G8B.10,
Y39G8B.12, Y39G8B.2, Y39G8B.9, Y40C5A.16, Y40C5A.17, Y40C5A.20, Y40C5A.21, Y40C7B.4, Y40H7A.11, Y41C4A.11, Y41C4A.23, Y41C4A.32, Y41C4A.9, Y41D4A.4, Y41D4A.6, Y41D4B.17, Y41D4B.4, Y41E3.1, Y41E3.459, Y41G9A.10, Y41G9A.5, Y42A5A.1, Y42A5A.11, Y42G9A.3, Y42H9AR.1,
Y42H9AR.4, Y42H9AR.5, Y42H9B.7, Y43B11AR.7, Y43C5A.2, Y43D4A.t2, Y43F4A.5, Y43F4A.6, Y43F4A.t2, Y43F8B.12, Y43F8B.13, Y43F8B.14, Y43F8B.2, Y43F8B.23, Y43F8B.24, Y43F8C.13, Y43F8C.22, Y43F8C.3, Y44A6C.4, Y44A6D.3, Y45F10D.7, Y45G12B.2, Y45G12C.1, Y45G5AM.3, Y46E12BL.2,
Y46E12BR.2, Y46G5A.20, Y46G5A.36, Y47D3A.1, Y47D3B.23, Y47D3B.24, Y47G6A.14, Y47G6A.22, Y47G6A.5, Y47H10A.3, Y47H10A.5, Y47H9C.14, Y47H9C.8, Y48A6B.3, Y48A6C.4, Y48B6A.18, Y48B6A.21, Y48B6A.23, Y48C3A.20, Y48C3A.25, Y48G8AL.13, Y48G8AL.17, Y48G8AL.18, Y48G8AL.19, Y49A3A.6,
Y49E10.16, Y49E10.21, Y49E10.32, Y49E10.t1, Y49F6B.2, Y49F6B.8, Y49G5B.1, Y4C6B.3, Y4C6B.t1, Y4C6B.t2, Y50D4A.10, Y50D4C.5, Y51A2D.13, Y51F10.7, Y51H4A.25, Y51H4A.939, Y51H4A.t3, Y51H4A.t4, Y51H7BR.9, Y51H7BR.t1, Y52B11A.16, Y52B11A.20, Y52B11A.3, Y53C10A.20, Y53C12A.3,
Y53C12B.1, Y53C12B.7, Y53F4B.1, Y53F4B.11, Y53F4B.39, Y53F4B.47, Y53F4B.48, Y53F4B.54, Y53F4B.9, Y53G8AL.3, Y53G8AM.8, Y53G8AR.10, Y53G8B.1, Y54E10A.10, Y54E10A.11, Y54E10A.26, Y54E10A.29, Y54E10BR.2, Y54E5A.2, Y54E5A.8, Y54F10AM.6, Y54F10AM.8, Y54F10BM.9, Y54G11A.17, Y54G11A.2,
Y54G11A.4, Y54G11A.7, Y54G2A.28, Y54G2A.45, Y54G2A.49, Y54G2A.52, Y54G2A.58, Y54G2A.67, Y54G2A.7, Y54G2A.70, Y54G2A.74, Y54G2A.t3, Y54G9A.15, Y54G9A.16, Y55B1AR.2, Y55D9A.2, Y55F3AM.9, Y55F3AR.2, Y55F3BR.1, Y55F3BR.11, Y55F3BR.15, Y55F3BR.16, Y55F3BR.17, Y55F3BR.19, Y55F3BR.6,
Y55F3BR.9, Y55F3BR.t1, Y56A3A.31, Y56A3A.33, Y56A3A.37, Y56A3A.38, Y56A3A.6, Y56A3A.7, Y57A10A.14, Y57A10A.37, Y57A10A.38, Y57A10A.39, Y57A10A.41, Y57E12AL.1, Y57E12AL.6, Y57G11B.4, Y57G11B.t1, Y57G11C.1135, Y57G11C.1146, Y57G11C.3, Y57G11C.5, Y57G11C.t1, Y57G7A.1, Y58A7A.11, Y58A7A.3,
Y58A7A.4, Y58A7A.5, Y59A8B.24, Y59A8B.37, Y59E1B.5, Y59E1B.t2, Y59E9AL.36, Y60A3A.21, Y60A3A.24, Y60A3A.25, Y61A9LA.10, Y61A9LA.3, Y62E10A.13, Y62E10A.20, Y62H9A.15, Y65A5A.t2, Y65A5A.t3, Y65B4A.8, Y65B4BR.10, Y66A7A.7, Y66A7AL.4, Y66A7AL.8, Y66A7AL.9, Y66D12A.24, Y66H1A.5,
Y67A10A.14, Y67D2.2, Y67D8A.6, Y67D8A.7, Y67D8A.9, Y67H2A.2, Y68A4B.3, Y69A2AR.28, Y69H2.9, Y6G8.2, Y6G8.5, Y6G8.6, Y6G8.9, Y70C5A.3, Y70C5A.5, Y71A12B.30, Y71A12B.31, Y71F9AL.19, Y71F9AL.9, Y71F9AM.7, Y71F9AR.9, Y71F9B.9, Y71G12B.30, Y71G12B.35, Y71G12B.37,
Y71G12B.44, Y71H2AM.12, Y71H2AM.14, Y71H2AM.20, Y71H2AM.3, Y71H2AM.6, Y71H2AM.t1, Y71H2B.8, Y73B3A.23, Y73B6BL.27, Y73B6BL.282, Y73B6BL.283, Y73B6BL.284, Y73B6BL.29, Y73B6BL.t1, Y73C8B.2, Y73C8B.3, Y73C8B.9, Y73E7A.1, Y73E7A.3, Y73F8A.1159, Y73F8A.1160, Y73F8A.1165, Y73F8A.t1, Y75B12B.11,
Y75B12B.12, Y75B12B.16, Y75B8A.23, Y75B8A.28, Y75B8A.31, Y75B8A.41, Y76A2B.8, Y76A2B.9, Y77E11A.7, Y7A5A.1, Y7A5A.13, Y7A5A.14, Y7A5A.16, Y7A5A.2, Y7A5A.t1, Y7A5A.t4, Y7A5A.t5, Y7A9C.1, Y7A9D.62, Y7A9D.63, Y7A9D.65, Y7A9D.66, Y7A9D.t2, Y7A9D.t3, Y81G3A.1,
Y82E9BL.12, Y82E9BL.19, Y82E9BR.14, Y82E9BR.27, Y82E9BR.3, Y82E9BR.30, Y82E9BR.5, Y82E9BR.t1, Y87G2A.1, Y87G2A.16, Y87G2A.18, Y87G2A.2, Y92H12A.8, Y92H12A.t1, Y94H6A.2, Y94H6A.3, Y94H6A.5, Y95B8A.6, Y97E10AL.4, Y97E10AR.1, Y97E10AR.6, Y97E10C.1, Y97E10C.t1, Y9C9A.111, Y9C9A.8,
yap-1, yju-2, ymel-1, zak-1, ZC13.1, ZC190.13, ZC196.4, ZC204.14, ZC21.10, ZC239.13, ZC239.14, ZC239.15, ZC239.16, ZC239.6, ZC247.1, ZC250.9, ZC308.5, ZC308.6, ZC328.3, ZC328.5, ZC373.5, ZC404.17, ZC434.9, ZC443.4, ZC449.10,
ZC449.t1, ZC455.t1, ZC47.8, ZC477.15, ZC477.3, ZC477.4, ZC504.13, ZC504.9, ZC506.1, ZC513.15, ZC513.7, ZC518.8, ZC64.17, ZC64.8, ZC8.6, zfp-1, zfp-3, zfr-1, zig-9, zip-1, zip-10, zip-11, zip-12, zip-2, zip-3,
zip-4, zip-5, zip-6, zip-9, zipt-1, zipt-11, zipt-2.3, zipt-2.4, zipt-7.2, zipt-9, ZK1010.10, ZK1010.8, ZK1037.6, ZK1055.5, ZK1055.7, ZK1058.9, ZK1067.10, ZK1067.t1, ZK1098.13, ZK1240.2, ZK1240.5, ZK1240.6, ZK1240.9, ZK1248.17, ZK1251.14,
ZK1251.15, ZK1251.3, ZK1290.13, ZK1290.14, ZK1290.22, ZK1290.5, ZK1307.1, ZK1307.8, ZK1320.2, ZK1320.3, ZK1320.9, ZK1321.4, ZK154.4, ZK154.5, ZK154.t5, ZK177.3, ZK185.3, ZK228.3, ZK228.4, ZK228.t1, ZK262.17, ZK262.t1, ZK265.10, ZK265.11, ZK287.7,
ZK287.9, ZK355.2, ZK377.13, ZK418.7, ZK470.11, ZK484.10, ZK484.11, ZK484.6, ZK484.9, ZK507.t1, ZK546.18, ZK546.20, ZK563.8, ZK563.t1, ZK593.13, ZK593.14, ZK596.2, ZK6.8, ZK617.10, ZK617.14, ZK617.t1, ZK622.1, ZK622.4, ZK622.6, ZK622.8,
ZK622.t1, ZK632.10, ZK632.11, ZK632.12, ZK637.14, ZK643.9, ZK666.11, ZK673.1, ZK673.2, ZK678.11, ZK678.t1, ZK688.10, ZK688.5, ZK697.16, ZK742.3, ZK757.7, ZK783.7, ZK792.10, ZK816.3, ZK816.8, ZK816.9, ZK822.8, ZK822.9, ZK822.t1, ZK829.13,
ZK829.7, ZK836.19, ZK856.5, ZK858.10, ZK858.6, ZK892.3, ZK896.3, ZK896.5, ZK897.10, ZK899.1, ZK899.10, ZK899.2, ZK899.9, ZK899.t1, ZK909.3, ZK909.6, ZK970.10, ZK970.11, ZK994.7, ZK994.t2, znf-207, znf-598, znf-706, znf-782, znfx-1,
zoo-1, ztf-13, ztf-17, ztf-2, ztf-27, ztf-3, ztf-7, ztf-9, zwl-1, zyg-1, zyg-11, zyg-8

Factor: fos-1 (Transcription factor fos-1)
